Organism: Mus musculus
Source: CellMarker 2.0
Tissue: Undefined
Condition: normal

Marker genes (2):
- Tnfsf11 (tumor necrosis factor (ligand) superfamily, member 11): experiment (PMID 34046914)
- Ch25h (cholesterol 25-hydroxylase): experiment (PMID 34046914)

Cell type: Interfollicular reticular cell (IFRC), Undefined
Papers: Differentiation and activation of fibroblastic reticular cell. Immunological reviews 2021 (PMID 34046914)
